Organism: Caenorhabditis elegans
Source: Alliance of Genome Resources disease annotations
Evidence codes: IEA electronic annotation

Associated genes (1):
- prx-1 (Peroxisomal ATPase PEX1): implicated via orthology, IEA based on PEX1 (Hsa), Pex1 (Dme)

Disease: peroxisome biogenesis disorder 1B
A peroxisome biogenesis disorder that is characterized by the overlapping phenotypes of neonatal adrenoleukodystrophy and infantile Refsum disease and that has material basis in homozygous or compound heterozygous mutation in the PEX1 gene on chromosome 7q21.
Identifier: DOID:0081240
Synonyms: PBD1B
Parent terms: is a autosomal recessive disease; is a peroxisomal biogenesis disorder
